Organism: Macaca mulatta
Source: Gene Ontology annotations
Aspect: cellular component
Evidence codes: IEA electronic annotation

Genes annotated directly: located in, IEA (37):
- VTN (vitronectin)
- TINAG (tubulointerstitial nephritis antigen)
- SPARC (secreted protein acidic and cysteine rich)
- LAMA5 (laminin subunit alpha 5)
- EGFLAM (EGF like, fibronectin type III and laminin G domains)
- NID1 (nidogen 1)
- FBN3 (fibrillin 3)
- PXDN (peroxidasin)
- LAMB1 (laminin subunit beta 1)
- FBN2 (fibrillin 2)
- NTN1 (netrin 1)
- NELL1 (neural EGFL like 1)
- NTN3 (netrin 3)
- FBLN1 (fibulin 1)
- EFEMP2 (EGF containing fibulin extracellular matrix protein 2)
- LAMC3 (laminin subunit gamma 3)
- LAMC1 (laminin subunit gamma 1)
- FRAS1 (Fraser extracellular matrix complex subunit 1)
- FBN1 (fibrillin 1)
- FBLN2 (fibulin 2)
- CRELD1 (cysteine rich with EGF like domains 1)
- PXDNL (peroxidasin like)
- NTN5 (netrin 5)
- NID2 (nidogen 2)
- MATN2 (matrilin 2)
- POSTN (periostin)
- TNC (tenascin C)
- NTNG2 (netrin G2)
- PAPLN (papilin, proteoglycan like sulfated glycoprotein)
- HMCN2 (hemicentin 2)
- LAMB4 (laminin subunit beta 4)
- LAMB2 (laminin subunit beta 2)
- MEGF9 (multiple EGF like domains 9)
- NTN4 (netrin 4)
- HMCN1 (hemicentin 1)
- NTNG1 (netrin G1)
- NPNT (nephronectin)

Further genes annotated to more specific terms (5):
LAMA2 LAMA3 LAMA4 LAMB3 LAMC2

GO term: non-collagenous component of basement membrane
The non-collagenous compartment of the solid phase in basement membrane ECM, including glycoproteins like laminins or nidogens.
Identifier: GO:0140144
Parent terms: is a external encapsulating structure; part of solid phase of basement membrane
Child terms with annotated genes: laminin network (12)
